PD139631
Homo sapiens, Probes & Drugs

Targets (4):
- TGM2 (transglutaminase 2): covalent; biochemical pActivity 5.3; cellular pActivity 5.3
- F13A1 (coagulation factor XIII A chain): covalent; biochemical pActivity 6.51
- TGM3 (transglutaminase 3): covalent
- TGM1 (transglutaminase 1): biochemical pActivity 5.34
